# Congenital Diarrhoea

Organism: Homo sapiens
Source: PanelApp Australia gene panels (green: diagnostic grade; amber: borderline; red: low evidence)

This panel was developed and is maintained by VCGS. Congenital diarrhoeal disorders (CDDs) are a group of inherited enteropathies with a typical onset early in the life, and frequent requirement for parenteral nutrition. Severe chronic diarrhoea may be the main clinical manifestation or it may be a component of a more complex multi-organ or systemic disease. CDDs can be classified in four groups: (i) defects of digestion, absorption and transport of nutrients and electrolytes; (ii) defects of enterocyte differentiation and polarisation; (iii) defects of enteroendocrine cell differentiation; (iv) defects of modulation of intestinal immune response.

Genes on the panel (48):
- ABAT (4-aminobutyrate aminotransferase): red, (biallelic; GABA-transaminase deficiency, MIM# 613163)
- ACSL5 (acyl-CoA synthetase long chain family member 5): red, (biallelic; Diarrhoea 13, MIM# 	620357) PMID:33191500
- AGR2 (anterior gradient 2, protein disulphide isomerase family member): green, (biallelic; Recurrent respiratory infections and failure to thrive with or without diarrhea (RIFTD), MIM#620233) PMID:34952832
- AIRE (autoimmune regulator): green, (both monoallelic and biallelic; Autoimmune polyendocrinopathy syndrome , type I, with or without reversible metaphyseal dysplasia, MIM# 240300) PMID:9398839 PMID:9837820
- ANO1 (anoctamin 1): amber, (biallelic; Intestinal dysmotility syndrome, MIM# 620045; Impaired intestinal peristalsis) PMID:32487539
- AP1B1 (adaptor related protein complex 1 subunit beta 1): green, (biallelic; Ichthyosiform erythroderma, corneal involvement, and hearing loss MONDO:0009440)
- AP1S1 (adaptor related protein complex 1 subunit sigma 1): green, (biallelic; MEDNIK syndrome, MONDO:0012251)
- APOB (apolipoprotein B): green, (biallelic; Hypobetalipoproteinemia, MIM# 615558)
- CFTR (CF transmembrane conductance regulator): green, (biallelic; Cystic fibrosis, MIM# 219700)
- DGAT1 (diacylglycerol O-acyltransferase 1): green, (biallelic; Diarrhoea 7, protein-losing enteropathy type, MIM# 615863) PMID:33261563 PMID:32786057
- EGFR (epidermal growth factor receptor): green, (biallelic; Inflammatory skin and bowel disease, neonatal 2, MONDO:0014481)
- EPCAM (epithelial cell adhesion molecule): green, (biallelic; Diarrhea 5, with tufting enteropathy, congenital, MIM# 613217) PMID:24142340
- EZR (ezrin): red, (biallelic; Congenital enteropathy, MONDO:0009173, EZR-related) PMID:40137958
- FOXP3 (forkhead box P3): green, (x-linked; Immunodysregulation, polyendocrinopathy, and enteropathy, X-linked , MIM#304790)
- GRWD1 (glutamate rich WD repeat containing 1): amber, (biallelic; Congenital diarrhoea MONDO:0000824) PMID:40174224
- GUCY2C (guanylate cyclase 2C): green, (monoallelic; Diarrhoea 6, MIM# 614616) PMID:22521417 PMID:22436048
- LCT (lactase): green, (biallelic; Lactase deficiency, congenital, MIM# 223000)
- MON1A (MON1 vesicular trafficking associated A): amber, (biallelic; Congenital diarrhea MONDO:0000824) PMID:40174224
- MPI (mannose phosphate isomerase): green, (biallelic; Congenital disorder of glycosylation, type Ib, MIM# 602579; MPI-CDG MONDO:0011257) PMID:12414827 PMID:9585601
- MTTP (microsomal triglyceride transfer protein): green, (biallelic; Abetalipoproteinemia, MIM# 200100) PMID:17275380
- MYO1A (myosin IA): red, (biallelic; Congenital diarrhea, MONDO:0000824) PMID:40174224
- MYO5B (myosin VB): green, (biallelic; Microvillus inclusion disease, MIM# 251850) PMID:30564347 PMID:29266534
- NEUROG3 (neurogenin 3): green, (biallelic; Diarrhoea 4, malabsorptive, congenital, MIM# 610370) PMID:16855267 PMID:32574610
- PCSK1 (proprotein convertase subtilisin/kexin type 1): green, (biallelic; Obesity with impaired prohormone processing, MIM# 600955) PMID:14617756 PMID:17595246
- PERCC1 (proline and glutamate rich with coiled coil 1): green, (biallelic; Congenital diarrhea, MONDO:0000824, PERCC1-related) PMID:41577959 PMID:42110144
- PLVAP (plasmalemma vesicle associated protein): green, (biallelic; Diarrhoea 10, protein-losing enteropathy type, MIM# 618183) PMID:29875123 PMID:29661969
- PNLIP (pancreatic lipase): amber, (biallelic; Pancreatic lipase deficiency MIM#614338) PMID:31977950 PMID:25862608
- PRSS1 (serine protease 1): green, (monoallelic; Pancreatitis, hereditary, MIM# 167800) PMID:22379635
- SAR1B (secretion associated Ras related GTPase 1B): green, (biallelic; Chylomicron retention disease, MIM# 246700)
- SBDS (SBDS ribosome maturation factor): green, (biallelic; Shwachman-Diamond syndrome, MIM# 260400)
- SI (sucrase-isomaltase): green, (biallelic; Sucrase-isomaltase deficiency, congenital, MIM# 222900) PMID:16329100
- SKIC2 (SKI2 subunit of superkiller complex): green, (biallelic; Trichohepatoenteric syndrome 2, MIM# 614602) PMID:22444670 PMID:33114497
- SKIC3 (SKI3 subunit of superkiller complex): green, (biallelic; Trichohepatoenteric syndrome 1, MIM# 222470) PMID:20176027 PMID:17318842
- SLC10A2 (solute carrier family 10 member 2): amber, (biallelic; Bile acid malabsorption, primary, MIM# 613291) PMID:9109432 PMID:40814585
- SLC26A3 (solute carrier family 26 member 3): green, (biallelic; Diarrhoea 1, secretory chloride, congenital, MIM# 214700) PMID:31325522 PMID:19861545
- SLC2A2 (solute carrier family 2 member 2): red, (biallelic; Fanconi-Bickel syndrome, MIM# 227810)
- SLC39A4 (solute carrier family 39 member 4): green, (biallelic; Acrodermatitis enteropathica, MIM# 201100) PMID:19370757
- SLC51A (solute carrier family 51 member A): red, (biallelic; Cholestasis, progressive familial intrahepatic, 6, MIM# 619484) PMID:31863603
- SLC51B (SLC51 subunit beta): red, (biallelic; Bile acid malabsorption, primary, 2, MIM# 619481; Congenital diarrhoea) PMID:28898457
- SLC5A1 (solute carrier family 5 member 1): green, (biallelic; Glucose/galactose malabsorption, MIM# 606824) PMID:20486940 PMID:32946683
- SLC7A7 (solute carrier family 7 member 7): green, (biallelic; Lysinuric protein intolerance, MIM# 222700) PMID:10080182 PMID:18716612
- SLC9A3 (solute carrier family 9 member A3): green, (biallelic; Diarrhoea 8, secretory sodium, congenital 616868) PMID:30633106 PMID:31276831
- SPINT2 (serine peptidase inhibitor, Kunitz type 2): green, (biallelic; Diarrhoea 3, secretory sodium, congenital, syndromic 270420; MONDO:0010036) PMID:19185281 PMID:20009592
- STX3 (syntaxin 3): green, (biallelic; Microvillus inclusion disease, MIM#619445; Retinal dystrophy and microvillus inclusion disease, MIM#619446) PMID:24726755 PMID:29266534
- STXBP2 (syntaxin binding protein 2): green, (biallelic; Hemophagocytic lymphohistiocytosis, familial, 5, MIM#	613101; Enteropathy) PMID:23382066 PMID:28724787
- TMPRSS15 (transmembrane serine protease 15): green, (biallelic; Enterokinase deficiency, MIM# 226200) PMID:11719902 PMID:33061943
- UNC45A (unc-45 myosin chaperone A): green, (biallelic; Osteootohepatoenteric syndrome, MIM# 619377; Cholestasis) PMID:29429573
- WNT2B (Wnt family member 2B): green, (biallelic; Diarrhoea 9, MIM# 618168) PMID:29909964

Parent terms: is a Gastroenterological disorders
